Organism: Homo sapiens
Source: Enrichr library Virus-Host PPI P-HIPSTer 2020
Set type: human proteins that interact, or are predicted to interact, with a virus or viral protein
Resource: http://phipster.org/

Genes (12):
APP BRCA1 CTNNB1 CUL3 EZR GRB2 HSPA5 SIRT1 SRC STAT1 STAT3 TRIM28

Set: Yaba-like disease virus 4L protein (gene: 4L)
